Organism: Homo sapiens
Source: miEAA, GO Annotations indirect mature

microRNAs (395):
hsa-miR-30c-5p, hsa-miR-1322, hsa-miR-6727-3p, hsa-miR-148a-3p, hsa-miR-497-5p, hsa-miR-578, hsa-miR-186-5p, hsa-miR-4795-5p, hsa-miR-7157-5p, hsa-miR-6883-5p, hsa-miR-4691-5p, hsa-miR-3620-3p, hsa-miR-19a-5p, hsa-miR-3183, hsa-miR-671-5p, hsa-miR-130b-3p, hsa-miR-26b-5p, hsa-miR-548ar-3p, hsa-miR-6832-5p, hsa-miR-411-5p, hsa-miR-548ah-5p, hsa-miR-5590-3p, hsa-miR-3153, hsa-miR-18b-5p, hsa-miR-4480,
hsa-miR-548d-3p, hsa-miR-6500-3p, hsa-miR-4723-3p, hsa-miR-32-5p, hsa-miR-6853-3p, hsa-miR-548o-3p, hsa-miR-20a-5p, hsa-miR-486-3p, hsa-miR-4262, hsa-miR-9500, hsa-miR-93-3p, hsa-miR-1272, hsa-miR-887-5p, hsa-miR-590-5p, hsa-miR-548ac, hsa-miR-30b-3p, hsa-miR-4728-5p, hsa-miR-4539, hsa-miR-6873-3p, hsa-miR-2052, hsa-miR-6785-5p, hsa-miR-761, hsa-miR-4435, hsa-miR-149-5p, hsa-miR-548am-3p,
hsa-miR-548j-3p, hsa-miR-6715a-3p, hsa-miR-6777-5p, hsa-miR-3616-5p, hsa-miR-214-3p, hsa-miR-377-5p, hsa-miR-1226-5p, hsa-miR-25-3p, hsa-miR-200a-3p, hsa-miR-106b-5p, hsa-miR-7977, hsa-miR-181b-5p, hsa-miR-4706, hsa-miR-409-3p, hsa-miR-6788-5p, hsa-miR-181d-5p, hsa-miR-5193, hsa-miR-432-5p, hsa-miR-627-5p, hsa-miR-3189-5p, hsa-miR-218-5p, hsa-miR-34c-3p, hsa-miR-2276-3p, hsa-miR-125a-5p, hsa-miR-30d-5p,
hsa-miR-10a-5p, hsa-miR-665, hsa-miR-4307, hsa-miR-485-3p, hsa-miR-548ae-3p, hsa-miR-4664-3p, hsa-miR-6511a-5p, hsa-miR-3912-5p, hsa-miR-6889-5p, hsa-miR-3606-3p, hsa-miR-34a-5p, hsa-miR-1225-3p, hsa-miR-1228-5p, hsa-miR-4749-5p, hsa-miR-519c-3p, hsa-miR-483-5p, hsa-miR-222-3p, hsa-miR-3680-3p, hsa-miR-615-3p, hsa-miR-6739-5p, hsa-miR-519a-3p, hsa-miR-103b, hsa-miR-6769b-3p, hsa-miR-548z, hsa-miR-5699-5p,
hsa-miR-7850-5p, hsa-miR-5088-3p, hsa-miR-136-5p, hsa-miR-6838-5p, hsa-miR-4776-5p, hsa-miR-1912-3p, hsa-miR-6779-5p, hsa-miR-548az-5p, hsa-miR-487a-3p, hsa-miR-4735-3p, hsa-miR-3179, hsa-miR-6499-3p, hsa-miR-6799-5p, hsa-miR-6516-5p, hsa-miR-526b-5p, hsa-miR-1287-3p, hsa-miR-548h-3p, hsa-miR-921, hsa-miR-19b-3p, hsa-miR-7106-3p, hsa-miR-8081, hsa-miR-421, hsa-miR-4274, hsa-miR-6086, hsa-miR-548g-3p,
hsa-miR-651-3p, hsa-miR-196a-5p, hsa-miR-10b-5p, hsa-miR-4694-3p, hsa-miR-513a-3p, hsa-miR-4686, hsa-miR-4323, hsa-miR-17-5p, hsa-miR-2467-3p, hsa-miR-4275, hsa-miR-4803, hsa-miR-6792-3p, hsa-miR-588, hsa-miR-150-5p, hsa-miR-3606-5p, hsa-miR-6802-3p, hsa-miR-3689b-3p, hsa-miR-130b-5p, hsa-miR-203a-3p, hsa-miR-3200-5p, hsa-miR-518a-5p, hsa-miR-92b-3p, hsa-miR-483-3p, hsa-miR-5584-5p, hsa-miR-365a-3p,
hsa-miR-922, hsa-miR-924, hsa-miR-142-5p, hsa-miR-301b-3p, hsa-miR-363-3p, hsa-miR-19b-2-5p, hsa-miR-1233-3p, hsa-miR-6834-5p, hsa-miR-4310, hsa-miR-141-5p, hsa-miR-940, hsa-miR-766-5p, hsa-miR-548av-3p, hsa-miR-4668-5p, hsa-miR-4742-3p, hsa-miR-4311, hsa-miR-1260b, hsa-miR-4722-5p, hsa-miR-188-3p, hsa-miR-6752-3p, hsa-miR-92a-3p, hsa-miR-5694, hsa-miR-579-3p, hsa-miR-15b-5p, hsa-miR-6733-5p,
hsa-miR-221-5p, hsa-miR-4781-5p, hsa-miR-4287, hsa-miR-3156-3p, hsa-miR-141-3p, hsa-miR-4761-3p, hsa-miR-33a-3p, hsa-miR-149-3p, hsa-miR-513c-3p, hsa-miR-544a, hsa-miR-6732-5p, hsa-miR-877-3p, hsa-miR-93-5p, hsa-miR-6756-5p, hsa-miR-654-5p, hsa-miR-548e-3p, hsa-miR-6871-5p, hsa-miR-2278, hsa-miR-4441, hsa-miR-211-5p, hsa-miR-197-3p, hsa-miR-6508-5p, hsa-miR-296-3p, hsa-miR-3609, hsa-miR-484,
hsa-miR-512-5p, hsa-miR-6884-5p, hsa-miR-301a-3p, hsa-miR-8485, hsa-miR-30c-1-3p, hsa-miR-4696, hsa-miR-6881-5p, hsa-miR-127-5p, hsa-miR-548aq-3p, hsa-miR-7849-3p, hsa-miR-367-3p, hsa-miR-1260a, hsa-miR-4753-3p, hsa-miR-155-5p, hsa-miR-4762-3p, hsa-miR-3662, hsa-miR-450b-5p, hsa-miR-623, hsa-miR-8067, hsa-miR-7975, hsa-miR-548s, hsa-miR-3128, hsa-miR-196a-3p, hsa-miR-767-5p, hsa-miR-548x-3p,
hsa-miR-507, hsa-miR-6780a-5p, hsa-miR-6870-3p, hsa-miR-204-5p, hsa-miR-181a-5p, hsa-miR-7110-3p, hsa-miR-3616-3p, hsa-miR-4789-5p, hsa-miR-548a-3p, hsa-miR-5571-3p, hsa-miR-4705, hsa-miR-1827, hsa-miR-193b-3p, hsa-miR-519d-3p, hsa-miR-5683, hsa-miR-660-3p, hsa-miR-153-5p, hsa-miR-4433b-3p, hsa-miR-124-3p, hsa-miR-527, hsa-miR-3646, hsa-miR-3658, hsa-miR-92b-5p, hsa-miR-4270, hsa-let-7b-5p,
hsa-miR-548f-3p, hsa-miR-548t-5p, hsa-miR-4282, hsa-miR-365b-3p, hsa-miR-6757-3p, hsa-miR-129-5p, hsa-miR-3154, hsa-miR-1250-3p, hsa-miR-6766-5p, hsa-miR-1296-5p, hsa-miR-541-5p, hsa-miR-4772-3p, hsa-miR-449b-3p, hsa-miR-6079, hsa-miR-23a-3p, hsa-miR-4537, hsa-miR-4700-3p, hsa-miR-4528, hsa-miR-548aj-3p, hsa-miR-526b-3p, hsa-miR-4768-3p, hsa-miR-6817-3p, hsa-miR-885-5p, hsa-miR-6731-5p, hsa-miR-4666b,
hsa-miR-4756-3p, hsa-miR-4649-3p, hsa-miR-26a-5p, hsa-miR-103a-3p, hsa-miR-7855-5p, hsa-miR-6893-5p, hsa-miR-3187-3p, hsa-miR-1910-3p, hsa-miR-569, hsa-miR-885-3p, hsa-miR-6835-5p, hsa-miR-6865-3p, hsa-miR-1256, hsa-miR-548az-3p, hsa-miR-4731-5p, hsa-miR-7160-5p, hsa-miR-130a-3p, hsa-miR-20b-5p, hsa-miR-1303, hsa-miR-3974, hsa-miR-23b-3p, hsa-miR-555, hsa-miR-4470, hsa-miR-3689c, hsa-miR-30a-5p,
hsa-miR-19b-1-5p, hsa-miR-320a-3p, hsa-miR-4478, hsa-miR-548c-3p, hsa-miR-4662a-5p, hsa-miR-193b-5p, hsa-miR-5585-3p, hsa-miR-384, hsa-miR-6806-3p, hsa-miR-539-3p, hsa-miR-3619-5p, hsa-miR-4524b-3p, hsa-miR-451b, hsa-miR-4295, hsa-miR-3929, hsa-miR-5589-5p, hsa-miR-455-3p, hsa-miR-3943, hsa-miR-8085, hsa-miR-521, hsa-miR-4524a-3p, hsa-miR-655-5p, hsa-miR-539-5p, hsa-miR-4754, hsa-miR-1323,
hsa-miR-338-3p, hsa-miR-424-5p, hsa-miR-6743-5p, hsa-miR-16-5p, hsa-miR-15a-5p, hsa-miR-1273h-5p, hsa-miR-548bb-3p, hsa-miR-6820-5p, hsa-miR-4755-5p, hsa-miR-100-5p, hsa-miR-485-5p, hsa-miR-8073, hsa-miR-6754-5p, hsa-miR-192-3p, hsa-miR-541-3p, hsa-miR-106a-5p, hsa-miR-6825-5p, hsa-miR-1180-3p, hsa-miR-6807-5p, hsa-miR-6804-5p, hsa-miR-4291, hsa-miR-4721, hsa-miR-3619-3p, hsa-miR-5702, hsa-miR-4701-5p,
hsa-miR-664b-3p, hsa-miR-3666, hsa-miR-4428, hsa-miR-519b-3p, hsa-miR-135b-3p, hsa-miR-1295b-5p, hsa-miR-107, hsa-miR-18a-5p, hsa-miR-3174, hsa-miR-181c-5p, hsa-miR-4722-3p, hsa-miR-5681a, hsa-miR-3689a-3p, hsa-miR-211-3p, hsa-miR-5006-3p, hsa-miR-6828-5p, hsa-miR-4301, hsa-miR-30c-2-3p, hsa-miR-454-3p, hsa-miR-4271, hsa-miR-7106-5p, hsa-miR-557, hsa-miR-6734-5p, hsa-miR-324-3p, hsa-miR-4662a-3p,
hsa-miR-4796-3p, hsa-miR-4257, hsa-let-7f-5p, hsa-miR-573, hsa-miR-21-5p, hsa-miR-3685, hsa-miR-3928-5p, hsa-miR-5093, hsa-miR-5696, hsa-miR-937-5p, hsa-miR-154-3p, hsa-miR-4688, hsa-miR-6808-5p, hsa-miR-195-5p, hsa-miR-4758-3p, hsa-miR-7111-3p, hsa-miR-185-5p, hsa-miR-19a-3p, hsa-miR-548ah-3p, hsa-miR-183-5p

microRNA set: regulation of dosage compensation by inactivation of X chromosome (GO:1900095)
